Organism: Homo sapiens
Source: Harmonizome dataset PFOCR Pathway Figure Associations 2023
Set type: pathway

Genes (17):
- AR (androgen receptor)
- ATM (ATM serine/threonine kinase)
- BRCA1 (BRCA1 DNA repair associated)
- BRCA2 (BRCA2 DNA repair associated)
- BRIP1 (BRCA1 interacting DNA helicase 1)
- LIG4 (DNA ligase 4)
- PALB2 (partner and localizer of BRCA2)
- RAD21 (RAD21 cohesin complex component)
- RAD50 (RAD50 double strand break repair protein)
- RAD51 (RAD51 recombinase)
- RAD52 (RAD52 DNA repair protein)
- RAD54L (RAD54 like)
- TP53 (tumor protein p53)
- XRCC2 (X-ray repair cross complementing 2)
- XRCC3 (X-ray repair cross complementing 3)
- XRCC4 (X-ray repair cross complementing 4)
- ZNF350 (zinc finger protein 350)

Gene set: PMC2981097__F2
Double strand DNA repair: Homologous recombination and Non-homologous end joining (Pathway Figure Optical Character Recognition, )
Study: PMC2981097
Link: https://pfocr.wikipathways.org/figures/PMC2981097__F2.html
